SKMES1
Homo sapiens, Harmonizome dataset CCLE Cell Line Gene Expression Profiles

Set type: cell line
Association: gene-cell line associations by differential expression of gene across cell lines
Measurement: gene expression by microarray

High expression (204):
HDAC8, F8, LOC286190, TAFAZZIN, G6PD, TIMP4, FAM3A, PCDHA6, CHIC1, RPL10, DNASE1L1, TRADD, HTR2C, NAA10, ZDHHC15, KHDC1, LSAMP-AS1, OCIAD1, NAP1L2, EMD, CHMP6, MAGEE1, TRDN, PPEF2, GALE,
CYMP, LOC100130111, ANKMY2, SLC10A3, SYNJ2, PBDC1, PANX3, APOOL, CST2, ADGRL4, VAMP7, OTUB2, AMZ2, LINC00460, CPO, DNAH11, METTL5, PALMD, UBL4A, ZDHHC4, RANBP3L, IFI27L2, ATP6AP1, SPOCK3, PCDHB11,
RLIM, ROBO3, CMTM7, BBS9, LOC728613, GPR135, ARHGAP5-AS1, STARD3NL, SIGLEC16, UPRT, MYL5, PCDHB6, INTS4P1, CCDC85B, SNX21, PCDHB17P, CIAO2B, GNPTG, FAM81B, GABRA3, PIGV, OCIAD2, SPATA31F1, DRD3, GINM1,
ZNF32, IQCF5, VBP1, CASTOR1, FLNA, S1PR3, CST4, KIAA0319L, ATP7A, CNGA1, FAM50A, GLDN, IDH3G, HOATZ, GFAP, CD99L2, LAGE3, PCDHB12, MUC5AC, LRRIQ3, SLC67A1, LINC00330, GABRG3, CPEB2, BLVRA,
CATSPERT, AFAP1-AS1, OR10H3, TMEM187, FBXL13, DNTTIP1, B3GALT1, GDI1, SPAG17, IQCK, TNFSF12, HTATIP2, MIR4500HG, MECP2, RPE65, NPB, TRAV12-1, TBXAS1, SCRN3, NPBWR1, TCHH, BRCC3, B3GNT9, GCKR, URB1-DT,
PCDHB7, BCL2L10, ZNF688, FAAP20, MR1, CUEDC1, PLCXD3, BHMT, AADAC, PSMC5, RPA3, CATSPER1, PLEKHG4, IDH1-AS1, LOC100507557, BTC, GUCY1B2, MAN2B2, KRT72, ACTR1B, CPLANE2, CYB5R2, IL13RA2, TM4SF18, GIP,
SUSD1, TLR6, CCDC24, SPMIP2, ANPEP, TNFRSF9, CMC4, LURAP1L, HPSE, MTCP1, BFSP1, ADRA1B, CKLF, LPA, IL4, AKR1C1, OOSP2, PEX5L-AS2, SLC45A1, CTBS, TNP1, HAUS7, HPS3, CIRSR, CYP39A1,
SYCE1L, HPCAL1, STK31, FOXL2, PCARE, NAA11, PTPRN2, CETN2, SLC7A11, PML, TMEM92, ACTL7A, FBXL9P, NEUROD4, LOC729970, NUDT22, OGFOD3, TMEM171, GPHB5, DAOA, LMAN2L, ASZ1, ZMAT1, LOC100506016, BEND6,
SECTM1, LOC100506098, STEAP1B, TRIM61

Low expression (242):
TXNRD1, STARD7, QTMAN, MRPL19, GRK1, LINC00029, TMEM18, GFPT1, TNPO2, EIF2S3, WDR43, RTL10, OSM, RPL31, MED14, ACVR2A, HNRNPC, SRSF6, YTHDF1, CDK12, MMEL1, RRN3, SMARCC1, DIDO1, RNF114,
EPC2, ECSIT, EPYC, ACP1, BRD1, CLDN16, XPOT, GYS1, ATAD2B, BRPF3, MED22, TRAPPC2, EML5, LUC7L2, UBR5, RIOK1, TEKT2, NFYB, DNAJA2, ANAPC7, SLC7A10, LIX1, MRPS25, SPRTN, HPYR1,
MAML1, NYAP1, MED29, LINC00471, PUS7, PUM2, CRNKL1, CHERP, SS18L1, PPP6C, C8orf76, PPP1CB, RNASEH1, KLB, CAND1, MYBPC2, LSM14A, HAND2, SLC44A4, AMMECR1L, SURF2, LYRM4, RINT1, RIMBP2, S100Z,
WDR5, GUCA1C, SNORA68, ARHGAP19, CCDC54, STK35, LINC00327, YEATS4, TOMM70, TINCR, BIRC6, KRIT1, CD177, SIRT1, SLC6A16, HNRNPA1, ZC3H8, HDIP1, ADNP, LOC100128361, PCBP2, IGLL1, GABARAPL3, DLX4, FUBP3,
TULP2, GMEB2, SAFB2, SEC16A, SLC7A5, TAF4, USP7, NANP, PDCD11, ZC3H10, CCDC117, SMARCD1, PDLIM3, ZFX, ATP5F1B, ZSCAN25, HILPDA, NDUFAF7, TAF1L, RANBP2, HIRA, FBXO46, CRLF3, GABRR2, CDKL5,
GCFC2, RPL8, RBM12, ANKRD13A, GATAD2A, CDK5R1, GNG8, POLR3B, CAMSAP1, ATPAF2, RAD52, TRAPPC12, NPY, R3HDM1, IPPK, TBX5, HNRNPA0, NCOR1, FAM185A, STMP1, ADAMTS9-AS1, NF1, VAPB, KRT85, NAA15,
ZBED4, ZBTB34, XPO6, CHUK, GTPBP3, KDM3B, UBE2N, FAM168B, DBR1, GID8, ANKFN1, DIP2B, REXO4, LINGO3, EEF1AKMT2, AUTS2, RBM3, SSX5, ZDHHC6, PPRC1, ADA2, AOC2, TMIGD2, CPNE5, MYH7B,
CDK2, PYM1, SUPT5H, GABPB1, USP15, SUPT7L, LMTK2, LOC727924, LOC100422737, CTNNBL1, NACA4P, PAK1IP1, TBX22, PNOC, SNHG7, CPSF6, EIF1AX, CUL2, TSFM, RPIA, KRTAP2-1, HUWE1, SPDYE1, TJP2, TUFM,
PRELID3B, SCRIB, SMCO3, MAPK8, SUPV3L1, CYP4Z2P, ETFRF1, DYRK2, PHTF2, LRCH4, SSH2, IARS1, LOC100506354, NPIPB15, SMG5, ANKRD60, NRK, RASGEF1C, OTUD6B, ZNF142, SLC25A32, SMNDC1, SRRT, SUZ12, NOD2,
ZNF527, MRPL42, ZNF263, GRAMD4, POLR3A, MRPS27, MYBBP1A, OBP2B, ZNF143, EAF1, CCNT2, SCAMP5, FAM99B, LOC646214, TIMM44, PCP4L1, MGC16142
